Organism: Mus musculus
Source: MSigDB 2026.2.Mm, Mammalian Phenotype Ontology

Members (12):
Cd274, Ptprg, Gabbr2, Serpina3n, Kcnd2, Tlr2, Grm7, Gabbr1, Pitx3, Smn1, Asic3, Gabrr1

Set: MP_HYPERRESPONSIVE_TO_TACTILE_STIMULI
exaggerated reflex action normally induced by touch or pain
Exact source: MP:0002738
